Organism: Homo sapiens
Source: Enrichr library DisGeNET
Set type: genes associated with a disease
Resource: https://www.disgenet.org

Genes (11):
AMH BRD2 GH1 GART RNF4 MAMLD1 APOD NR5A1 AR NCOA2 PAICS

Gene set: Reifenstein Syndrome
